Organism: Danio rerio
Source: Gene Ontology annotations
Aspect: biological process
Evidence codes: ISS sequence or structural similarity

Genes annotated directly (1):
- romo1: involved in, ISS

Further genes annotated to more specific terms (7):
- adprs (ADP-ribosylserine hydrolase)
- cygb1 (cytoglobin 1)
- cygb2 (cytoglobin 2)
- mb (myoglobin)
- prdx1 (peroxiredoxin 1)
- sod1 (superoxide dismutase 1, soluble)
- sod3b (superoxide dismutase 3, extracellular b)

GO term: cellular response to reactive oxygen species
Any process that results in a change in state or activity of a cell (in terms of movement, secretion, enzyme production, gene expression, etc.) as a result of a reactive oxygen species stimulus. Reactive oxygen species include singlet oxygen, superoxide, and oxygen free radicals.
Identifier: GO:0034614
Synonyms: cellular response to active oxygen species; cellular response to AOS; cellular response to reactive oxidative species; cellular response to reactive oxygen intermediate; cellular response to ROI; cellular response to ROS
Parent terms: is a response to reactive oxygen species; is a cellular response to oxidative stress; is a cellular response to oxygen-containing compound
Child terms with annotated genes: cellular response to oxygen radical (7)
